decreased protein level in proteasome
Schizosaccharomyces pombe, PomBase single-locus phenotype annotations

A cell phenotype observed in the vegetative growth phase of the life cycle in which the amount of a protein measured in the proteasome is lower than normal.

Identifier: FYPO:0002847
Synonyms: decreased proteasomal protein level during vegetative growth; decreased protein level in proteasome during vegetative growth; reduced protein level in proteasome
Parent terms: is a abnormal subcellular component during vegetative growth; is a decreased protein level during vegetative growth; is a abnormal protein complex composition

Genes whose perturbation gives this phenotype (1):
- rpn12 (proteasome regulatory particle lid subunit RPN12): rpn12-K29A,Q76A (amino_acid_mutation, Not assayed or wild type, Western blot assay) PMID:22906049
